PAPAVERINE
Homo sapiens, Enrichr library DGIdb Drug Targets 2024

Set type: protein targets of a drug or compound
Resource: https://dgidb.org/

Genes (12):
- ADRA1D (adrenoceptor alpha 1D)
- CBX1 (chromobox 1)
- CREBBP (CREB binding lysine acetyltransferase)
- CYP2C19 (cytochrome P450 family 2 subfamily C member 19)
- CYP2C9 (cytochrome P450 family 2 subfamily C member 9)
- CYP2D6 (cytochrome P450 family 2 subfamily D member 6 (gene/pseudogene))
- CYP3A4 (cytochrome P450 family 3 subfamily A member 4)
- NFE2L2 (NFE2 like bZIP transcription factor 2)
- PDE4B (phosphodiesterase 4B)
- PLAU (plasminogen activator, urokinase)
- THPO (thrombopoietin)
- XDH (xanthine dehydrogenase)
